Chorioretinitis
Homo sapiens, Enrichr library Rare Diseases AutoRIF ARCHS4 Predictions

Set type: genes associated with a disease
Resource: https://amp.pharm.mssm.edu/geneshot/

Genes (200):
SLAMF7, ZNFX1, CYTH1, SIPA1, ZC3H12A, ELL, HLA-B, IRF9, SPI1, RIN3, CYTH4, MAPKAPK2, ITGAX, GMIP, LRP10, PTPN6, ARHGAP4, IFNGR2, TNIP1, GRAMD1A, MAN2B1, IRF7, HLA-A, MYO9B, PARP10,
AMPD3, SH3BP1, CEBPB, OAS2, NCF1B, MX2, NCKAP1L, TBXAS1, IRF1, SECTM1, MGAT1, MYO1F, IL17RA, TLR8, UNC93B1, PLCB2, CD14, ADA2, CMPK2, IRF5, ICAM1, C5AR1, GPSM3, HCK, CTSZ,
EHD1, EFHD2, NFAM1, NPL, PRKCD, STXBP2, RELB, HK3, GNAI2, NLRC5, TYMP, EMILIN2, TAP1, LILRB3, NFKB2, FCGRT, PLEKHO2, GRN, PTK2B, FGR, CCRL2, CD53, SUSD6, KCNQ1, SBNO2,
NADK, PPM1M, ADGRE5, SMAP2, APOL6, ADORA2A, LILRB2, CCR1, CLEC4E, MVP, RNF19B, FERMT3, TRIM25, VASP, ARHGAP45, PFKFB3, CCR5, NCF2, LILRA6, SOD2, NOD2, AP5B1, TNFAIP2, FOSL2, HLA-E,
TOM1, STK40, PARP12, OGFR, PIK3R5, IL6R, CORO1A, AOAH, CTSS, LCP1, TLR2, STX11, NFKB1, RASSF5, ELF4, ISG20, THEMIS2, ARRB2, SQOR, TMEM127, MPEG1, NINJ1, LILRB1, LGALS9, LILRB4,
LSP1, VSIR, PILRA, STAT6, MYO1G, FMNL1, APOBR, CASP4, CYBA, PIM3, GAK, LCP2, PTAFR, VAV1, ACSL1, LITAF, OSCAR, TRAF1, DHX58, ARAP1, CD4, GPR84, BCL3, TNFRSF14, ADAM8,
TICAM1, CD68, TEP1, SUN2, PSAP, GRK2, TYROBP, CSF2RB, GBP2, C3AR1, HCLS1, NCF1, NCF1C, SLC43A2, HELZ2, PIK3AP1, MOB3C, AQP9, TBC1D2B, IL4R, LRRC25, TCIRG1, ABTB1, APOL3, WAS,
WIPF1, EHBP1L1, PPP1R18, PLEKHO1, RAPGEF1, SLC15A3, TNFRSF1B, SIRPA, RHOG, CD274, TGFB1, SIGLEC1, IFI30, ARHGAP30, PLAUR, ADGRE2, MYD88, IRAK2, SIGLEC9, IL10RA, RPS6KA1, LYN, LAPTM5, ARHGAP27, PARP14
